Organism: Rattus norvegicus
Source: Alliance of Genome Resources disease annotations
Evidence codes: IEA electronic annotation

Associated genes (1):
- Cftr (CF transmembrane conductance regulator): implicated via orthology, IEA based on CFTR (Hsa)

Disease: autosomal recessive congenital bilateral absence of vas deferens
A congenital bilateral absence of vas deferens that has material basis in homozygous or compound heterozygous mutation in the CFTR gene on chromosome 7q31.2.
Identifier: DOID:0111864
Synonyms: congenital bilateral aplasia of vas deferens from CFTR mutation
Parent terms: is a autosomal recessive disease; is a congenital bilateral absence of vas deferens
